Short Cochlear Hair Cell Stereocilia MP:0004524
Mus musculus, Enrichr library MGI Mammalian Phenotype Level 4 2024

Set type: genes associated with a phenotype
Resource: http://www.informatics.jax.org/

Genes (9):
Myo15a, Prickle1, Eps8, Whrn, Espn, Myo7a, Pcdh15, Fscn2, Eps8l2
